hard palate morphogenesis
Rattus norvegicus, Gene Ontology annotations

The developmental process by which a hard palate is generated and organized.

Identifier: GO:1905748
Synonyms: palatum durum morphogenesis
Parent terms: is a anatomical structure morphogenesis
Aspect: biological process
Evidence codes: IEA electronic annotation; ISO sequence orthology

Genes annotated directly (4):
- LOC100360522 (ribosomal protein P1-like): involved in, IEA
- Neurog1 (neurogenin 1): involved in, IEA; ISO
- Rplp1 (ribosomal protein lateral stalk subunit P1): involved in, IEA
- Tifab (TIFA inhibitor): involved in, ISO
